ZNF554 (zinc finger protein 554)
Homo sapiens, ChEA3, Enrichr query co-occurrence library

Content: the 300 genes that most often appear with the factor in gene lists submitted for enrichment analysis

Co-occurring genes (298):
EGR1, GDF15, HOOK2, ZNF555, LRIG1, PRKCSH, NCOA3, GADD45B, CREBRF, ATF3, HHAT, MELTF, DDIT4, MKNK2, TCP11L2, IRF1, VSIG2, ITM2C, ZFP14, PDPK1, PRNP, KLHL24, TP53INP1, MXI1, VEGFA,
C3, SESN2, PXDN, GNG7, FOS, KLF2, DHRS3, POPDC1, NEURL1, PMAIP1, BBC3, PIGU, FBXO32, AURKB, FEM1C, CDKN1A, CADPS2, PKN1, CELSR1, FGFR1, CALCOCO1, PTPRS, BHLHE40, DUSP4, PBXIP1,
DHX8, HMOX1, GABARAPL1, SMIM29, COLEC11, SLC27A1, DUSP5, HECA, POLR1G, SERPINB8, TXNIP, TSC22D3, ANK3, PAEP, ZNF557, DEPP1, PGPEP1, GNPDA1, STX3, ABCA7, EFNA2, BTG2, PPP1R15A, TRAF3, TLCD2,
SLFN5, FZD9, FADS1, ARHGAP26, ZNF77, PBX1, SMIM14, CIRBP, JAG1, NBEA, ZMAT3, CPAMD8, PCDHB16, YPEL2, SOX4, ARHGAP42, FANCA, DDR2, CPA4, SATB1, ID1, CXCL10, ASNS, MLF2, EXPH5,
OSER1, AHNAK2, BMF, H6PD, FOSB, YPEL3, SESN3, ITPR1, BCL6, RPS6KA2, PDCD4, ATOSA, KDM6B, MXD1, JMY, ZNF57, CXCR4, GC, DDIT3, AHR, CLU, ZNF425, IRS2, IRF2BP2, EGFR,
GAA, FBXL20, HBP1, SRCAP, NDRG1, LAMP3, GATD3, ZNF440, KDM5B, TRIB3, SLC7A11, GADD45A, RHOB, PPARA, ULK1, PCMTD1, CHAC1, PNRC1, CHEK2, ZSCAN2, DOT1L, ABCB1, PTP4A3, LDLR, SLC38A1,
PALM, PCSK4, ZC3H6, POLR1B, HEY1, HOOK1, FBF1, ADM, NFIC, EEF2, SLC1A4, STC2, GDPD1, ABCA5, YPEL5, KLF9, ZNF333, GKN1, CAMK1D, LOXL2, TRIM45, JUN, CACNA1A, NR2F2, INSR,
THSD4, UNC5B, CITED2, RNF213, GPR155, CEP68, SPPL2B, NUPR1, YPEL1, ACBD4, TINAGL1, MTHFR, MXD4, CDKN1C, SORBS2, TJP3, WSB1, HDAC5, MX1, TIPE1, ZNF329, PLPPR3, THBS1, SH3BP2, PCDHGA5,
LTBP4, REEP6, TLE6, CPM, RRM2, PLEC, TM7SF2, ZNF264, CTDSP2, BTBD2, SGK3, ATP8A1, IRAK2, XK, PGF, MAPK8IP3, NEAT1, CABLES1, SYNE3, ASS1, THBS3, ABTB1, PGM2L1, RORA, TFDP2,
TLE2, TSC22D1, APOL6, FOSL1, IFIT3, ZNF517, ZNF527, JUND, BFSP1, CHD6, IDUA, JAK3, RHOU, HYAL1, SHC2, ARRDC3, CMBL, PPL, IFIT1, ZNF566, GPRC5A, OPTN, PAG1, GAB2, PTPRH,
CEBPG, KCNH4, THRA, MAFF, FZD7, CREB5, ERN1, KCTD11, NR1D2, TP53INP2, ZNF594, ZNF550, LYRM9, EEF2K, KDM4B, LONRF2, RGS16, RAB3B, ARHGAP45, CORO6, DEPTOR, GRAMD1C, SMAD7, IFIT2, ZNF91,
CPT1A, GSN, TCEA2, CCNG2, LRRC27, PLA2G4C, THOP1, ACSF2, ERO1B, KAT6B, UNKL, NOXA1, NIPAL3, GPAT3, CERS4, ZFP90, CYP1A1, PITRM1, ID2, ZBTB20, ELAPOR1, NR3C1, EPHA4
